GO0005744 mitochondrial inner membrane presequence translocase complex
Homo sapiens, miEAA, miRWalk GO mature

microRNAs (21):
- hsa-miR-16-5p
- hsa-miR-26b-5p
- hsa-miR-29c-3p
- hsa-miR-148a-3p
- hsa-miR-196a-5p
- hsa-miR-3176
- hsa-miR-423-3p
- hsa-miR-615-3p
- hsa-miR-186-5p
- hsa-miR-30a-5p
- hsa-miR-7-5p
- hsa-let-7b-5p
- hsa-miR-375-3p
- hsa-miR-324-5p
- hsa-miR-421
- hsa-miR-98-5p
- hsa-miR-484
- hsa-miR-125b-5p
- hsa-let-7e-5p
- hsa-miR-222-3p
- hsa-miR-193b-3p
